Diastolic hypertension
Homo sapiens, Enrichr library DisGeNET

Set type: genes associated with a disease
Resource: https://www.disgenet.org

Genes (13):
- AGT (angiotensinogen)
- REN (renin)
- KCNA3 (potassium voltage-gated channel subfamily A member 3)
- SDHB (succinate dehydrogenase complex iron sulfur subunit B)
- SDS (serine dehydratase)
- KCNMB1 (potassium calcium-activated channel subfamily M regulatory beta subunit 1)
- SARDH (sarcosine dehydrogenase)
- KCNMA1 (potassium calcium-activated channel subfamily M alpha 1)
- ESR2 (estrogen receptor 2)
- VEGFA (vascular endothelial growth factor A)
- ACE (angiotensin I converting enzyme)
- ANTXR2 (ANTXR cell adhesion molecule 2)
- KDR (kinase insert domain receptor)
